left ventricular noncompaction
Homo sapiens, GenCC gene-disease validity submissions

Identifier: MONDO:0018901

Genes (10):
- TNNT2 (troponin T2, cardiac type): supportive (autosomal dominant, Orphanet) PMID:20083571
- TPM1 (tropomyosin 1): supportive (autosomal dominant, Orphanet) PMID:21551322
- MYH7 (myosin heavy chain 7): supportive (autosomal dominant, Orphanet) PMID:25415959
- TBX20 (T-box transcription factor 20): supportive (autosomal dominant, Orphanet) PMID:37657916
- SYNE2 (spectrin repeat containing nuclear envelope protein 2): limited (autosomal dominant, Ambry Genetics)
- MYH7B (myosin heavy chain 7B): supportive (autosomal dominant, Orphanet) PMID:23800289
- PKP2 (plakophilin 2): supportive (autosomal dominant, Orphanet) PMID:27030002
- BMP10 (bone morphogenetic protein 10): limited (autosomal dominant, Ambry Genetics)
- MIB1 (MIB E3 ubiquitin protein ligase 1): supportive (autosomal dominant, Orphanet) PMID:23314057
- PRDM16 (PR/SET domain 16): supportive (autosomal dominant, Orphanet) PMID:23768516
